Organism: Homo sapiens
Source: ChEA3 tissue library, skin
Content: genes co-expressed with the factor in samples of this tissue

Co-expressed genes (300):
CCDC85B, SMOX, TICAM1, IRGC, LLNLR-271C9.1, ARL14, CYMP, PHLDA2, CCL3L1, HS3ST2, SERPINB2, CLDN4, CCL3L3, TRBV6-9, WNT9A, FAM187B2P, SF3B4, CD70, CTC-479C5.6, ALPP, MEIOSIN, ZMYND15, KLF16, GAS2L2, BCAR3,
VGLL2, TUBB4B, ELF4, CRIP1P3, CLCF1, DRAP1, RELA, TNFRSF12A, ALPG, PHGR1, RP11-365P13.6, PPRC1, MAP2K3, CEBPE, LELP1, MYH16, C11orf68, PPP1R18, EHD4, TOR4A, RNF224, EFHD2, GKN2, PLAAT2, SRD5A3P1,
ARTN, CCDC86, ABHD16B, CDC42EP1, TMCC3, MEPCE, GRWD1, HNRNPLP1, KPNA7, MNT, FSCN2, C1orf116, SLC25A25, TRBV7-7, ARHGDIA, FGF19, HAS3, NRARP, PRMT2IP, CFL1, MAFK, RP4-663N10.2, PITPNM1, BCAR1, SLC25A22,
PRR15, COTL1, TNFAIP3, PDAP1, TBC1D3P7, KDM6B, MRPL42P4, TRAF4, VASP, JOSD1, EHD1, NUDC, YRDC, MAP7D1, CITED4, TPRA1, ARHGAP23, RP11-989E6.13, PKM, FPGS, EPHA2, RP11-344A7.1, IRAK1, ARHGEF2, IGKV1OR2-2,
PRPF19, PPP1R15A, IGFL1P1, IER2, AJAP1, EIF5A, BCL7B, BAG3, FBP1, VWA5B2, RRS1, UMODL1, MIDN, LRRC8A, SEMA7A, APOBEC3B, RP11-84C10.1, HUS1B, AC234582.1, DDA1, CACNG6, RANGAP1, RP11-402P6.9, ADRM1, PFN1,
ACTL10, STX5, HGS, SART1, SRMS, RBM14, SLC25A47P1, KCTD5, CAVIN3, IER5, MBOAT7, GPX2, FOXA1, MAFG, BCL9L, PLAUR, ZNF861P, PXN, CSNK1D, DOHH, CRTC2, LPCAT4, TPRN, IL33R, ZNF653,
POLDIP2, ST3GAL3, RCC1L, ATAD3A, CYP1A1, KLC2, SPATA2, HSPA6, DLX2, TOMM40, F2RL1, ERF, PCBP1, CANT1, KCTD11, RP11-95M15.2, ASB6, SOX15, UTP25, ST14, KCNA10, CHRM4, ALYREF, CIZ1, OR4C6,
TIPARP, NFKB2, SF3A2, SMTN, RAB5C, H2AX, UBE2S, TLCD1, SMAD3, SMAD7, RASSF10, SF1, AATF, CHMP4B, CST9L, GALR2, BOP1, THEM6, MISP, PPP1R14B, CLDN7, SOCS1, RPS6KA4, AMOTL2, CHMP1A,
ZC3H18, YKT6, FSCN1, FBXL12, SNCG, RAVER1, USP36, RBM42, PLK3, RP11-342M1.7, LRRC59, ADAMTS15, HS3ST1, ZMYND19, PTBP1, RELT, TRMT61A, MEAK7, CHERP, FOXD1, UPK3B, ENDOG, U2AF2, MRPL4, CDC37,
CCDC124, TUBA1C, AKT1S1, IFNL1, HDGF, PHLDA1, GGT2P, INTS5, CARD19, PEA15, DNAJB1, DDX28, TPD52L2, RALY, PRNP, FOXL1, NDOR1, RP11-432M8.8, ZNF296, APOBEC3A, RP4-663N10.3, HM13, OTOP2, RP11-603B24.6, GTF2F1,
NOC4L, E2F4, HSPBP1, KRTAP13-2, ZNF787, MED15, ATXN2L, SLC16A3, RAD23A, FST, DDX54, ARFIP2, RP11-402P6.13, RRP12, DUS3L, PPAN-P2RY11, RNPS1, TBX3, FLII, NEURL3, ACTN1, ANP32B, PAF1, TAGLN2, TRBV6-8,
KLF6, ELK1, ZYX, ANKRD52, CCN1, RIPOR1, ADAM8, SIRT6, ZDHHC18, TLNRD1, RAB1B, MED26, CXCL16, TRIM11, RAB35, CDC42EP2, ZNF777, PPAN, GPRC5A, LRRC73, LRRC74A, KRT8P12, MAPKAPK2, GALE, PPP6R1

Transcription factor: FOSL1 (FOS like 1, AP-1 transcription factor subunit)
